microRNA set: glutamate secretion
Species: Homo sapiens
Database: miEAA, miRPathDB GO Biological process mature

microRNAs (1):
- hsa-miR-200c-3p
